Gait instability, worse in the dark
Homo sapiens, Human Phenotype Ontology gene annotations

Identifier: HP:0006962
Synonyms: Unstable walking, worse in the dark
Parent terms: is a Unsteady gait

Genes with this phenotype in their diseases (1):
- RNF170 (ring finger protein 170): autosomal dominant sensory ataxia 1 (OMIM:608984)
